# mitochondrial respiratory chain complex iv biogenesis

Organism: Homo sapiens
Source: Harmonizome dataset GO Biological Process Annotations
Set type: biological process
Association: gene-biological process associations from curated gene annotations
Measurement: association by literature curation

The biogenesis of a mitochondrial respiratory chain complex IV (also known as cytochrome c oxidase complex), a protein complex located in the mitochondrial inner membrane that forms part of the mitochondrial respiratory chain. Includes the synthesis of constituent proteins and their aggregation, arrangement and bonding together. (Gene Ontology, GO_0097034)

Genes (7):
BCS1L CHCHD5 COA1 COA3 COX14 COX19 TIMM21

Link: http://amigo.geneontology.org/amigo/term/GO:0097034
